Organism: Homo sapiens
Source: Harmonizome dataset GeneRIF Biological Term Annotations
Set type: biological term
Association: gene-biological term associations from literature-supported statements describing functions of genes
Measurement: association by literature curation

Genes (24):
- TLR4 (toll like receptor 4)
- SLCO1B1 (solute carrier organic anion transporter family member 1B1)
- ABCA1 (ATP binding cassette subfamily A member 1)
- KIF6 (kinesin family member 6)
- IL6 (interleukin 6)
- IL1A (interleukin 1 alpha)
- ABCC2 (ATP binding cassette subfamily C member 2)
- SERPINE1 (serpin family E member 1)
- SLC22A8 (solute carrier family 22 member 8)
- APOA1 (apolipoprotein A1)
- LPA (lipoprotein(a))
- GNAI2 (G protein subunit alpha i2)
- APOE (apolipoprotein E)
- IL1B (interleukin 1 beta)
- TAS2R50 (taste 2 receptor member 50)
- TNF (tumor necrosis factor)
- VAMP8 (vesicle associated membrane protein 8)
- CD14 (CD14 molecule)
- MTTP (microsomal triglyceride transfer protein)
- CRP (C-reactive protein)
- PPARG (peroxisome proliferator activated receptor gamma)
- MBL2 (mannose binding lectin 2)
- HMGCR (3-hydroxy-3-methylglutaryl-CoA reductase)
- ADIPOQ (adiponectin, C1Q and collagen domain containing)

Gene set: pravastatin
A carboxylic ester resulting from the formal condensation of (S)-2-methylbutyric acid with the hydroxy group adjacent to the ring junction of (3R,5R)-7-[(1S,2S,6S,8S,8aR)-6,8-dihydroxy-2-methyl-1,2,6,7,8,8a-hexahydronaphthalen-1-yl]-3,5-dihydroxyheptanoic acid. Derived from microbial transformation of mevastatin, pravastatin is a reversible inhibitor of 3-hydroxy-3-methylglutaryl-coenzyme A (HMG-CoA). The sodium salt is used for lowering cholesterol and preventing cardiovascular disease. It is one of the lower potency statins, but has the advantage of fewer side effects compared with lovastatin and simvastatin. (Chemical Entities of Biological Interest Ontology, CHEBI_63618)
